# femoral campaniform sensillum

Organism: Drosophila melanogaster
Source: Alliance of Genome Resources curated wild-type expression

Campaniform sensillum located in the femur.

Genes expressed here (2):
- NaCP60E (Na channel protein 60E): (adult stage, immunohistochemistry) PMID:12488978
- smid (smallminded): (adult stage, in situ reporter) PMID:8788252

Identifier: FBbt:00100297
Synonyms: campaniform sensilla of femur; femoral campaniform sensilla; femoral sensillum campaniformium; sensillum campaniformium of femur
Parent terms: is a campaniform sensillum of leg; part of femur
